cell cycle progression in S phase: delayed (hydroxyurea)
Saccharomyces cerevisiae S288C, Saccharomyces Genome Database phenotype annotations

Parent terms: is a cell cycle progression in S phase: delayed

Genes whose perturbation gives this phenotype (1):
- GLC7 (type 1 serine/threonine-protein phosphatase catalytic subunit GLC7): unspecified, classical genetics, alpha-factor block release, dramatic delay in the completion of DNA replication in the presence of hydroxyurea; similar results  PMID:19884341
